# hydrolase activity, acting on glycosyl bonds

Organism: Candidozyma auris
Source: Gene Ontology annotations
Aspect: molecular function
Evidence codes: IEA electronic annotation

Catalysis of the hydrolysis of any glycosyl bond.

Genes annotated directly (3):
- B9J08_001901: enables, IEA
- B9J08_004410: enables, IEA
- CJI97_005242: enables, IEA

Further genes annotated to more specific terms (67):
- B9J08_000054
- B9J08_000695
- B9J08_001255
- B9J08_001301
- B9J08_001324
- B9J08_001383
- B9J08_001418
- B9J08_001475
- B9J08_001529
- B9J08_001665
- B9J08_001985
- B9J08_002109
- B9J08_002183
- B9J08_002188
- B9J08_002240
- B9J08_002385
- B9J08_002596
- B9J08_002670
- B9J08_002761
- B9J08_002890
- B9J08_002986
- B9J08_003480
- B9J08_003799
- B9J08_003852
- B9J08_004015
- B9J08_004308
- B9J08_004477
- B9J08_004532
- B9J08_004534
- B9J08_005178
- B9J08_005496
- CJI97_000052
- CJI97_000060
- CJI97_000365
- CJI97_000696
- CJI97_001129
- CJI97_001186
- CJI97_001221
- CJI97_001280
- CJI97_001304
- CJI97_001599
- CJI97_001645
- CJI97_001783
- CJI97_001996
- CJI97_002170
- CJI97_002300
- CJI97_002562
- CJI97_002650
- CJI97_002723
- CJI97_002816
- CJI97_003057
- CJI97_003275
- CJI97_003303
- CJI97_003326
- CJI97_003422
- CJI97_003554
- CJI97_004008
- CJI97_004370
- CJI97_004473
- CJI97_004918
- CJI97_004920
- CJI97_004974
- CJI97_005338
- CJI97_005578
- KRE6
- KRE6b
- XOG1 (glucan 1,3-beta-glucosidase)

Identifier: GO:0016798
Synonyms: glycosidase activity
Parent terms: is a hydrolase activity
Child terms with annotated genes: hydrolase activity, hydrolyzing O-glycosyl compounds (62); hydrolase activity, hydrolyzing N-glycosyl compounds (7)
